regulation of phagocytosis
Bos taurus, Gene Ontology annotations

Any process that modulates the frequency, rate or extent of phagocytosis, the process in which phagocytes engulf external particulate material.

Identifier: GO:0050764
Parent terms: is a regulation of endocytosis
Regulates: regulates phagocytosis
Child terms with annotated genes: negative regulation of phagocytosis (6); positive regulation of phagocytosis (36); regulation of phagocytosis, engulfment (7); regulation of apoptotic cell clearance (2)
Aspect: biological process
Evidence codes: IEA electronic annotation

Genes annotated directly: involved in, IEA (4):
- PTPRC (protein tyrosine phosphatase receptor type C)
- SYK (spleen associated tyrosine kinase)
- LETMD1 (LETM1 domain containing 1)
- HCK (HCK proto-oncogene, Src family tyrosine kinase)

Further genes annotated to more specific terms (43):
- ADIPOQ (adiponectin, C1Q and collagen domain containing)
- AHSG (alpha 2-HS glycoprotein)
- ALOX15 (arachidonate 15-lipoxygenase)
- APOA1 (apolipoprotein A1)
- APOA2 (apolipoprotein A2)
- APPL2 (adaptor protein, phosphotyrosine interacting with PH domain and leucine zipper 2)
- C3 (complement C3)
- CAMK1D (calcium/calmodulin dependent protein kinase ID)
- CD47 (CD47 molecule)
- CL43 (collectin-43)
- CL46 (collectin -46)
- CLEC7A (C-type lectin domain containing 7A)
- COLEC11 (collectin subfamily member 11)
- CYBA (cytochrome b-245 alpha chain)
- DOCK2 (dedicator of cytokinesis 2)
- DYSF (dysferlin)
- E1BEZ9
- F2RL1 (F2R like trypsin receptor 1)
- FCGR2A (Fc fragment of IgG receptor IIa)
- FCGR2B (Fc gamma receptor IIb)
- IL15 (interleukin 15)
- IL2RB (interleukin 2 receptor subunit beta)
- IL2RG (interleukin 2 receptor subunit gamma)
- LYAR (Ly1 antibody reactive)
- MBL1 (mannose binding lectin 1)
- MBL2 (mannose binding lectin 2)
- MERTK (MER proto-oncogene, tyrosine kinase)
- MYO18A (myosin XVIIIA)
- NCKAP1L (NCK associated protein 1 like)
- PIP4P2 (phosphatidylinositol-4,5-bisphosphate 4-phosphatase 2)
- PRKACA (protein kinase cAMP-activated catalytic subunit alpha)
- PRL (prolactin)
- PRTN3 (proteinase 3)
- PYCARD (PYD and CARD domain containing)
- RAB31 (RAB31, member RAS oncogene family)
- RACK1 (receptor for activated C kinase 1)
- SFTPD (surfactant protein D)
- SIRPA (signal regulatory protein alpha)
- SNX3 (sorting nexin 3)
- STAT3 (signal transducer and activator of transcription 3)
- TGM2 (transglutaminase 2)
- TREM2 (triggering receptor expressed on myeloid cells 2)
- TULP1 (TUB like protein 1)
